Organism: Mus musculus
Source: miEAA, miRTarBase mature

microRNAs (1):
mmu-miR-450b-3p

microRNA set: Cmtm5
